# abnormal kidney cortex morphology

Organism: Mus musculus (genes given as human orthologs)
Source: Harmonizome dataset MPO Gene-Phenotype Associations
Set type: phenotype
Association: gene-phenotype associations from phenotyping studies of knockout mice
Measurement: association by various assays depending on phenotype

any structural anomaly of the outer portion of the kidney located between the renal capsule and the renal medulla and involved in ultrafiltration; it contains the renal corpuscles, the renal tubules (except for parts of the loop of Henle which descend into the renal medulla), blood vessels and cortical collecting ducts (Mammalian Phenotype Ontology, MP_0000521)

Genes (254):
SYK, POLB, AMPD2, C1GALT1, IFNG, NPHS2, SERPINE1, GNB1L, SCARF1, APRT, ACE, PGM3, NEK8, TCF21, AGER, PSAP, LGMN, GADD45B, ARHGDIA, MTUS1, PKN1, PTGIS, INVS, MYO1E, CHD2,
NPHP3, ADIPOQ, SIX2, NAGLU, TUSC2, LAMB2, SGPL1, NOS3, RASSF5, PLCG2, SUCO, ATP7A, KIT, KIRREL1, TLR8, BCR, FCGR2B, BMPER, WT1, PRKCD, CRIM1, PDCD1, SOCS1, LAMC1, UNC93B1,
VEGFA, CCR2, RET, COL18A1, G6PC1, PRDX6, TANK, NEK1, ZFP36, WWTR1, GSTK1, TNIP1, ASIP, CEBPB, PRKDC, CDKN1A, IKZF3, ACTN4, IL12RB2, DCN, AGA, FGF7, RASGRP1, BAG6, WNT4,
INPP5E, CYS1, ADAMTS1, C1QA, RPL22, CFI, LZTS2, BHLHE40, LIMK2, TRAF3IP2, ITGA3, C4A, HPRT1, CPB2, PKD2, CHRNA3, FOXD1, FOXC2, MMP14, NCKAP1L, FRAS1, SMAD3, ESR1, CLU, BCL2L11,
PEX13, FAM20C, NR3C2, MTSS1, MTA2, C3, COL4A4, CCNI, SALL1, UMOD, PTPN22, GDNF, FGF23, RELB, MGAT2, TRPV1, CD151, GPC3, MAN2C1, PTGS2, TIE1, LGR4, UOX, MGP, LAT,
XDH, SLC2A9, LAMA5, SIRT1, TNFRSF13B, PDS5A, AGT, PTPRC, STAG1, ITGA1, NF1, MYH9, CD55, MAS1, GOLM1, SIAE, PIK3C2A, TNS2, GLIS3, AQP11, PTPRO, TIPARP, PAX2, FBLN1, PPT1,
RO60, SPTA1, CDKN1C, AGTR1, GADD45A, MIR192, ASL, SCGB1A1, MPV17, INS, SPTB, MAFB, APCS, COMT, GLIS2, VHL, DKC1, ABCA1, MXI1, GLB1, CORO1A, ANK1, WNT11, NFE2L2, TAL1,
GPR4, FGFR2, WAS, MET, SLC3A1, FAS, LYN, HP, PDGFB, RRM2B, BICC1, MAN2A1, REN, PDSS2, DLG1, GRM1, LEPR, BMP7, GPX7, CD72, LMX1B, NPHS1, TOP3B, TRPS1, HSPA4L,
MGAT5, PKD1, HR, NOTCH2, DDR1, IGF2BP1, PKHD1, DTX1, BMP4, ARID5B, APOE, CDKN2C, MARK2, GUSB, LEP, BDKRB2, ZDHHC13, ESRRG, KL, E2F2, DNASE1, JAK1, CD1D, PGAP3, KIF26B,
PBX1, TNS1, TREX1, BCL2, OVOL1, FASLG, HMOX1, MKS1, COL4A3, PODXL, GNE, ASH1L, AGTR2, IFT172, CD2AP, ADM, F2RL1, RC3H1, SCTR, COL4A5, FAT1, CFH, TK1, GAS6, PDGFRB,
LCAT, UROS, BCAM, CCR1

Link: http://www.informatics.jax.org/searches/Phat.cgi?id=MP:0000521
